Organism: Homo sapiens
Source: ChEA3, ARCHS4 co-expression library
Content: the 300 genes whose expression follows the factor's most closely across public RNA-seq samples

Co-expressed genes (300):
POU3F3, TUBA1A, AUTS2, MN1, TUBB2B, NCAM1, DPYSL5, DCLK2, MARCKSL1, NR2F1, POU3F4, FZD3, SOX2, KIAA0408, MAP2, VANGL2, STMN1, ADGRL3, PTPRD, RUFY3, KIF1B, EN2, PBX1, TRIM2, STOX2,
CDH2, TOX3, DRAXIN, ARHGAP21, SEPTIN3, SOX11, QKI, NKAIN1, NREP, CDH4, ST8SIA2, DCX, SOX21, MAP6, NPAS3, CRMP1, TCF12, TAGLN3, CNTFR, NOVA1, SOX1, MYEF2, PTN, TSPAN11, CTNND2,
DPYSL3, KIF21A, SOX4, ILDR2, ABI2, PTPRZ1, PHF21B, MARCKS, ELAVL2, IGFBPL1, MAP1B, ELAVL3, MSANTD3-TMEFF1, SCN3A, RGMA, TMSB15A, CACNG7, NES, DPYSL4, FGFBP3, ZFHX4, IGDCC3, MAGED4B, BASP1, LRRN1,
DTX4, NOVA2, TRIB2, TTC3, SBK1, RFX4, PCDH8, CEP170, DPYSL2, CADM4, GAP43, SEMA5B, SALL1, ZNF532, GPC2, EPHB2, EFNB2, SYT11, GPR173, CUX2, TCF4, TUBB3, ZBTB18, EBF3, TMEM200C,
DENND5B, FAT3, ZC2HC1A, RHBDL3, DCLK1, PGAP1, WSCD1, ID4, CORO2B, FOXG1, EPHA3, NSG2, CSRNP3, CDK5R1, STMN2, HMGCS1, SATB2, CRB2, RBFOX2, KIAA1549, MEIS2, SRGAP3, BOC, ROBO1, APC2,
DCC, RCOR2, KBTBD6, MEX3A, ROBO2, PNMA2, CNR1, GTF2IP1, CBX5, GDAP1L1, ZNF608, ACVR2B, ANK2, RND2, KIDINS220, CHL1, SLC35F1, GPM6A, FNBP1L, MAPK10, BRSK2, SCRT2, NLGN2, MAPT, ARK2C,
PEG10, KIF5C, ZNF618, FRMD4A, PBX3, AGAP1, SALL3, SNCAIP, MTCL3, MLLT11, CCDC88A, CNPY1, TMEM178B, DISP3, CLASP2, ABAT, SOX9, LRP8, KALRN, CXXC4, CTNNA2, SDK2, SCHIP1, KLHDC8A, ELAVL4,
JAM2, PAK3, CNTN2, GRIA1, ATAT1, NHSL1, GPM6B, TUBB, GNG2, ZNF423, PFN2, B4GALNT4, APC, TMEFF1, ADGRL2, NETO2, GLRA2, EFS, ST8SIA1, PCDH19, SOX3, FIGN, MYT1L, ZNF536, DACH1,
PLXNA2, FEZ1, DCHS1, DYNC1I2, THSD7A, ANXA11, CSPG5, ZIC1, PURG, LHX9, PPFIA2, RUNX1T1, TIA1, CSRP2, AFDN, CHD7, TENM4, PTPRS, KCNH8, MAGI1, FABP7, MSI2, SSBP3, STMN4, EXTL3,
EPHB1, MEX3B, NCAN, KIF21B, PKIA, ASXL3, NKAIN4, HNRNPA0, MPDZ, DDR1, TCAF1, SEPTIN11, FUT9, TRIM67, GREB1L, RNF182, MARK1, CHRNA7, SPAG9, ARNT2, RNFT2, CELSR2, KCNQ3, PAK5, GPR161,
CCNG2, MAGED4, SOX12, ATP9A, EBF1, CAMSAP1, TMEM169, PIK3R3, IRX1, NTM, ZNF84, DZIP1, PLXNA4, GAREM2, CKB, INSM1, ATCAY, GBX2, ZSWIM6, TCEAL7, ZNF738, FAM181B, FAM171A2, SOBP, ARHGAP33,
ZNF704, CELF3, MEGF10, TIAM2, RSF1, TTYH1, CELF5, SCRN1, MACROH2A2, SPSB4, SLC44A5, CCNI, FAM131B, POU3F1, UNC5D, GSTA4, CRACD, LRCH2, ADD2, SKIDA1, NEO1, AGPAT4, LSAMP, KIF3C, CBX1

Transcription factor: POU3F2 (POU class 3 homeobox 2)
